NOL7 (Homo sapiens): relations recorded in curated interaction databases

NOL7 interacts with ACE2 (BioGRID) [PMID 36057605]; APP (BioGRID) [PMID 21244100, 21832049]; ARHGAP23 (BioGRID) [PMID 32203420]; ARHGEF19 (IntAct/BioGRID) [PMID 32203420]; BIRC3 (BioGRID) [PMID 30948266]; BMI1 (IntAct) [PMID 34316702]; C8orf33 (IntAct/BioGRID) [PMID 21900206]; CALM1 (BioGRID) [PMID 15840729]; CALM2 (BioGRID) [PMID 15840729]; CALM3 (BioGRID) [PMID 15840729]; CCNDBP1 (IntAct/BioGRID) [PMID 32296183]; CDK9 (BioGRID) [PMID 26209609]; CEBPD (BioGRID) [PMID 35831314]; CEP120 (IntAct/BioGRID) [PMID 28514442, 33961781]; CIT (BioGRID) [PMID 31586073]; CUL7 (BioGRID) [PMID 24711643]; ESR1 (IntAct/BioGRID) [PMID 31527615]; FBL (BioGRID) [PMID 34079125, 35271311]; FOXA1 (BioGRID) [PMID 27926873]; GAPDHS (BioGRID) [PMID 33961781]; GNA11 (BioGRID) [PMID 33961781]; H2BC9 (IntAct/BioGRID) [PMID 30021884]; H3C1 (BioGRID) [PMID 36089195]; H3C10 (BioGRID) [PMID 36089195]; H3C11 (BioGRID) [PMID 36089195].
NOL7 interacts with H3C12 (BioGRID) [PMID 36089195]; H3C2 (BioGRID) [PMID 36089195]; H3C3 (BioGRID) [PMID 36089195]; H3C4 (BioGRID) [PMID 36089195]; H3C6 (BioGRID) [PMID 36089195]; H3C7 (BioGRID) [PMID 36089195]; H3C8 (BioGRID) [PMID 36089195]; H4C1 (BioGRID) [PMID 30804502]; H4C11 (BioGRID) [PMID 30804502]; H4C12 (BioGRID) [PMID 30804502]; H4C13 (BioGRID) [PMID 30804502]; H4C14 (BioGRID) [PMID 30804502]; H4C15 (BioGRID) [PMID 30804502]; H4C16 (BioGRID) [PMID 30804502]; H4C2 (BioGRID) [PMID 30804502]; H4C3 (BioGRID) [PMID 30804502]; H4C4 (BioGRID) [PMID 30804502]; H4C5 (BioGRID) [PMID 30804502]; H4C6 (BioGRID) [PMID 30804502]; H4C8 (BioGRID) [PMID 30804502]; H4C9 (BioGRID) [PMID 30804502]; HJURP (BioGRID) [PMID 24981860]; HNF4A (BIND) [PMID 14988562]; IPO5 (IntAct/BioGRID) [PMID 28514442, 33961781, 35271311]; ITSN2 (BioGRID) [PMID 32203420].
NOL7 interacts with KIF11 (IntAct/BioGRID) [PMID 26496610]; KPNA3 (BioGRID) [PMID 24981860]; MAX (BIND) [PMID 12808131]; MYC (BIND/BioGRID) [PMID 12808131, 35013218, 36424410]; MYCN (BioGRID) [PMID 35013218]; NEPRO (BioGRID) [PMID 24981860]; NGEF (BioGRID) [PMID 32203420]; NOL11 (IntAct/BioGRID) [PMID 28514442, 33961781]; NPM3 (IntAct/BioGRID) [PMID 24981860]; NR2C2 (BioGRID) [PMID 30463901]; NR3C1 (BioGRID) [PMID 31182584]; PAXIP1 (BioGRID) [PMID 22990118]; PDCD11 (IntAct/BioGRID) [PMID 30021884]; RAB11A (BioGRID) [PMID 35271311]; RACK1 (BioGRID) [PMID 35271311]; RAF1 (BioGRID) [PMID 36244648]; RANBP9 (BioGRID) [PMID 35833506]; RIOX2 (BioGRID) [PMID 24981860]; RNF2 (BioGRID) [PMID 24457600]; RPL10 (IntAct/BioGRID) [PMID 26496610]; RRP1B (IntAct) [PMID 20926688]; SCML1 (BioGRID) [PMID 24981860]; SNIP1 (BioGRID) [PMID 30404004]; SNRPN (IntAct/BioGRID) [PMID 28514442, 33961781]; SRP9 (BioGRID) [PMID 35271311].
NOL7 interacts with STAU1 (BioGRID) [PMID 29395067]; TAF1 (BIND) [PMID 12808131]; TRIM67 (BioGRID) [PMID 36215168]; UTP15 (IntAct/BioGRID) [PMID 28514442, 33961781]; UTP4 (IntAct/BioGRID) [PMID 28514442, 33961781, 34079125]; VDAC1 (IntAct/BioGRID) [PMID 30021884]; WDR43 (IntAct/BioGRID) [PMID 28514442, 33961781]; WDR55 (BioGRID) [PMID 24981860]; WDR75 (IntAct/BioGRID) [PMID 28514442, 33961781]; ZC3H18 (BioGRID) [PMID 29298432]; ZRANB1 (BioGRID) [PMID 35944360].